# CLEC4M

Organism: Homo sapiens
Source: Harmonizome dataset Pathway Commons Protein-Protein Interactions
Set type: interacting protein
Association: protein-protein associations from low-throughput or high-throughput protein-protein interaction data
Measurement: association by data aggregation

C-type lectin domain family 4, member M. This gene encodes a transmembrane receptor and is often referred to as L-SIGN because of its expression in the endothelial cells of the lymph nodes and liver. The encoded protein is involved in the innate immune system and recognizes numerous evolutionarily divergent pathogens ranging from parasites to viruses, with a large impact on public health. The protein is organized into three distinct domains: an N-terminal transmembrane domain, a tandem-repeat neck domain and C-type lectin carbohydrate recognition domain. The extracellular region consisting of the C-type lectin and neck domains has a dual function as a pathogen recognition receptor and a cell adhesion receptor by binding carbohydrate ligands on the surface of microbes and endogenous cells. The neck region is important for homo-oligomerization which allows the receptor to bind multivalent ligands with high avidity. Variations in the number of 23 amino acid repeats in the neck domain of this protein are common and have a significant impact on ligand binding ability. This gene is closely related in terms of both sequence and function to a neighboring gene (GeneID 30835; often referred to as DC-SIGN or CD209). DC-SIGN and L-SIGN differ in their ligand-binding properties and distribution. Alternative splicing results in multiple variants.[provided by RefSeq, Feb 2009] (NCBI Entrez Gene Database, 10332)

Genes (72):
ALDH3A2, AP2M1, ARL1, ARMC10, ATP12A, ATP5MF, CD209, CDK5RAP3, CEACAM1, CPSF6, DNAJB12, EEF1A1, FAAH, FAHD1, FAM234A, FECH, FLOT2, FOLH1, H2AC13, HSPA1B, HSPA8, HSPB1, ICAM3, IMPDH2, INPP5D,
IRAG1, IRAK2, ITGAM, KBTBD3, KRT10, LAMTOR1, LMNA, LONP1, MME, MRPL44, MRPS25, MTDH, MTHFD1, MYH9, NDUFA10, NDUFA9, NDUFB4, NHERF1, NNT, NOLC1, NUCKS1, OPA1, PCNA, PDIA5, POTEH,
RAP2B, RBM39, RPL30, RPS10, RPS23, RUVBL1, RUVBL2, SACK1F, SDF4, SLC16A1, SRSF11, SSR4, TLR2, TM9SF1, TMT1A, TNPO1, TUBB8, UBAC2, UTRN, VDAC2, XRCC5, ZMPSTE24

Link: http://www.ncbi.nlm.nih.gov/gene/10332
